trans-4-hydroxy-L-proline catabolic process
Homo sapiens, Gene Ontology annotations

The chemical reactions and pathways resulting in the breakdown of trans-4-hydroxy-L-proline.

Identifier: GO:0019470
Synonyms: 4-hydroxyproline breakdown; 4-hydroxyproline catabolism; 4-hydroxyproline degradation
Parent terms: is a amino acid catabolic process; is a modified amino acid catabolic process; is a non-proteinogenic amino acid catabolic process
Aspect: biological process
Evidence codes: IDA direct assay; IEA electronic annotation; TAS traceable author statement

Genes annotated directly (5):
- HOGA1 (4-hydroxy-2-oxoglutarate aldolase 1): involved in, IDA PMID:21998747; IEA
- PRODH2 (proline dehydrogenase 2): involved in, IEA
- ALDH4A1 (aldehyde dehydrogenase 4 family member A1): involved in, TAS PMID:21998747
- PRODH (proline dehydrogenase 1): involved in, TAS PMID:21998747
- GOT2 (glutamic-oxaloacetic transaminase 2): involved in, TAS PMID:21998747
